Relations of Homo sapiens PSMB6 in curated interaction databases, through Pathway Commons

PSMB6 interacts with ADRM1 (BioGRID) [PMID 26344197, 27114451, 35831314]; AGL (BioGRID) [PMID 26344197]; AGR2 (BioGRID) [PMID 30575818]; AKIRIN2 (BioGRID) [PMID 34711951]; AMFR (IntAct/BioGRID) [PMID 22119785]; ARHGAP11A (IntAct/BioGRID) [PMID 32203420]; ARHGAP39 (BioGRID) [PMID 32203420]; ARHGEF7 (IntAct/BioGRID) [PMID 32203420]; ASAH1 (BioGRID) [PMID 35831314]; ATXN3 (BioGRID) [PMID 30455355]; BAG1 (BioGRID) [PMID 34428256]; BAP1 (BioGRID) [PMID 35446349]; BMI1 (IntAct) [PMID 34316702]; BRD4 (BioGRID) [PMID 32416067]; C7orf50 (BioGRID) [PMID 35831314]; CAPZA1 (BioGRID) [PMID 26344197]; CAPZA2 (BioGRID) [PMID 26344197]; CAPZB (BioGRID) [PMID 35831314]; CAV2 (IntAct/BioGRID) [PMID 31980649]; CCDC6 (BioGRID) [PMID 35831314]; CCND2 (BioGRID) [PMID 27371349]; CCNF (BioGRID) [PMID 33729478, 36114006]; CCT8 (BioGRID) [PMID 35831314]; CD274 (BioGRID) [PMID 32941674]; CDH1 (BioGRID) [PMID 25468996].
PSMB6 interacts with CDK2 (BioGRID) [PMID 21319273]; CFH (BioGRID) [PMID 34943047]; CFTR (IntAct) [PMID 31324722, 36012204]; CLEC14A (BioGRID) [PMID 23979707]; CLEC16A (BioGRID) [PMID 36538041]; CLUH (BioGRID) [PMID 35831314]; COPS5 (BioGRID) [PMID 31950832]; CPSF2 (BioGRID) [PMID 26344197]; CRYAA (BioGRID) [PMID 24453475]; CSDE1 (BioGRID) [PMID 35831314]; CSE1L (BioGRID) [PMID 35831314]; CTNNB1 (BioGRID) [PMID 27684187]; CUL1 (IntAct/BioGRID) [PMID 21145461]; CYLD (BioGRID) [PMID 27591049]; DCTN1 (BioGRID) [PMID 26344197]; DCTN2 (BioGRID) [PMID 26344197]; DDB1 (BioGRID) [PMID 35831314]; DDI1 (BioGRID) [PMID 27114451]; DDI2 (BioGRID) [PMID 27114451]; DDX24 (BioGRID) [PMID 35864588]; DERL1 (BioGRID) [PMID 28137758]; DUX4 (IntAct/BioGRID) [PMID 26816005]; DYNC1I2 (BioGRID) [PMID 35831314]; DYNC1LI1 (BioGRID) [PMID 35831314]; DYNC1LI2 (BioGRID) [PMID 35831314].
PSMB6 interacts with EIF3I (BioGRID) [PMID 35831314]; EIF4G3 (BioGRID) [PMID 35780119]; ELP6 (BioGRID) [PMID 26344197]; ERRFI1 (BioGRID) [PMID 20351267]; ESR2 (IntAct/BioGRID) [PMID 25604459, 29509190]; EZH2 (IntAct/BioGRID/HPRD) [PMID 16169070, 36517590]; FBL (HPRD) [PMID 12388758]; FBXO7 (BioGRID) [PMID 27497298, 27503909]; FBXW8 (BioGRID) [PMID 31343991]; FGF11 (BioGRID) [PMID 28027390]; GEMIN5 (BioGRID) [PMID 35831314]; GET3 (BioGRID) [PMID 26344197]; HDAC2 (BioGRID) [PMID 35831314]; HDLBP (BioGRID) [PMID 36244648]; HEXIM1 (BioGRID) [PMID 29845934]; HLA-B (IntAct) [PMID 17353931]; HSPA8 (BioGRID) [PMID 32687490]; HTT (IntAct) [PMID 32814053]; IKBKE (IntAct) [PMID 17353931]; IPO5 (BioGRID) [PMID 35831314]; IQCB1 (IntAct/BioGRID) [PMID 21565611]; IQGAP1 (BioGRID) [PMID 35831314]; ISG15 (BioGRID) [PMID 34599178]; ITGA4 (BioGRID) [PMID 22623428]; JUN (IntAct) [PMID 25609649].
PSMB6 interacts with KARS1 (BioGRID) [PMID 35831314]; KHDRBS1 (BioGRID) [PMID 35831314]; KIF5B (BioGRID) [PMID 22863883]; KLF15 (IntAct/BioGRID) [PMID 35140242]; KLF16 (IntAct/BioGRID) [PMID 35140242]; KLF8 (IntAct/BioGRID) [PMID 35140242]; L3MBTL1 (IntAct/BioGRID) [PMID 27705803]; L3MBTL4 (IntAct/BioGRID) [PMID 27705803]; LARP7 (BioGRID) [PMID 29845934]; LMBR1L (BioGRID) [PMID 31073040]; LRRC47 (BioGRID) [PMID 26344197]; LRRK2 (IntAct/BioGRID) [PMID 31046837]; LUC7L2 (BioGRID) [PMID 35831314]; MAP1B (BioGRID) [PMID 35777956]; MAP2K1 (BioGRID) [PMID 27684187]; MAPT (IntAct) [PMID 35063084]; MCM2 (BioGRID) [PMID 25963833]; MDM2 (IntAct/BioGRID) [PMID 22659184]; MEN1 (BioGRID) [PMID 35850772]; MFN2 (BioGRID) [PMID 32877691]; MID1 (BioGRID) [PMID 26748699]; MOB3C (BioGRID) [PMID 37536630]; MYC (BioGRID) [PMID 29467282]; MYH9 (BioGRID) [PMID 35831314]; NAA15 (BioGRID) [PMID 35831314].
PSMB6 interacts with NCBP1 (BioGRID) [PMID 35831314]; NDOR1 (IntAct/BioGRID) [PMID 32296183]; NELFE (BioGRID) [PMID 26344197]; NFX1 (BioGRID) [PMID 31059266]; NHLRC2 (BioGRID) [PMID 31594818]; OBSL1 (BioGRID) [PMID 31343991]; P2RY6 (IntAct/BioGRID) [PMID 30833792]; PAAF1 (BioGRID) [PMID 35831314]; PARD6B (BioGRID) [PMID 35831314]; PDCD4 (BioGRID) [PMID 26344197]; PLEKHA4 (BioGRID) [PMID 31091453]; PLK1 (BioGRID/HPRD) [PMID 11205743]; POMP (IntAct/BioGRID/HPRD) [PMID 14733938, 17948026, 35271311]; PPL (BioGRID) [PMID 26344197]; PPP2CB (BioGRID) [PMID 35831314]; PRKCA (BioGRID) [PMID 35831314]; PRKCI (BioGRID) [PMID 35831314]; PRKN (BioGRID) [PMID 23503661, 35509820]; PRPF19 (BioGRID) [PMID 35831314]; PRPF4 (BioGRID) [PMID 35831314]; PRPF8 (BioGRID) [PMID 28515276]; PSMA1 (IntAct/DIP/BioGRID/HPRD) [PMID 7811265, 12376572, 15887188, 17948026, 22863883, 22939629 and 8 more]; PSMA2 (IntAct/DIP/BioGRID/HPRD) [PMID 7811265, 12376572, 15887188, 17948026, 19193609, 22863883 and 9 more]; PSMA3 (IntAct/DIP/BioGRID/HPRD) [PMID 7811265, 12376572, 15887188, 17948026, 22863883, 22939629 and 6 more]; PSMA4 (IntAct/DIP/BioGRID) [PMID 9311996, 22863883, 22939629, 25599644, 26344197, 27342858 and 4 more].
PSMB6 interacts with PSMA5 (IntAct/DIP/BioGRID/HPRD) [PMID 7811265, 12376572, 15887188, 17948026, 22863883, 22939629 and 8 more]; PSMA6 (IntAct/DIP/BioGRID/HPRD) [PMID 7811265, 15887188, 17948026, 22863883, 22939629, 25599644 and 5 more]; PSMA7 (IntAct/DIP/BioGRID/HPRD) [PMID 7811265, 12376572, 15887188, 17948026, 22863883, 22939629 and 8 more]; PSMA8 (BioGRID) [PMID 17948026, 22939629, 26344197]; PSMB1 (IntAct/DIP/BioGRID/HPRD) [PMID 7811265, 12376572, 15887188, 22863883, 22939629, 25599644 and 8 more]; PSMB10 (BioGRID/HPRD) [PMID 11745344, 15887188, 22939629]; PSMB2 (IntAct/DIP/BioGRID/HPRD) [PMID 7811265, 12376572, 15887188, 17948026, 22863883, 22939629 and 9 more]; PSMB3 (IntAct/DIP/BioGRID/HPRD) [PMID 7811265, 12376572, 15887188, 17948026, 22863883, 22939629 and 8 more]; PSMB4 (IntAct/DIP/BioGRID/HPRD) [PMID 7811265, 12376572, 15887188, 17948026, 22863883, 22939629 and 9 more]; PSMB5 (IntAct/DIP/BioGRID/HPRD) [PMID 7811265, 11745344, 12376572, 17948026, 22863883, 22939629 and 6 more]; PSMB7 (IntAct/DIP/BioGRID/HPRD) [PMID 7811265, 11745344, 12376572, 14733938, 15887188, 17948026 and 11 more]; PSMB8 (BioGRID/HPRD) [PMID 7811265, 11745344, 15887188, 17948026, 22863883, 22939629 and 3 more]; PSMB9 (BioGRID/HPRD) [PMID 7811265, 11745344, 15887188, 33961781]; PSMC1 (IntAct/BioGRID) [PMID 22939629, 26344197, 27342858, 29636472, 30479383, 35271311 and 1 more]; PSMC2 (IntAct/BioGRID) [PMID 22939629, 26344197, 27342858, 29636472, 30479383, 35271311 and 1 more]; PSMC3 (IntAct/BioGRID) [PMID 22939629, 26344197, 27342858, 29636472, 30479383, 35271311 and 1 more]; PSMC4 (IntAct/BioGRID) [PMID 22939629, 26344197, 27342858, 29636472, 30479383, 35271311 and 1 more]; PSMC5 (IntAct/BioGRID) [PMID 22939629, 26344197, 27342858, 29636472, 30479383, 35271311 and 1 more]; PSMC6 (IntAct/BioGRID) [PMID 22939629, 26344197, 27342858, 29636472, 30479383, 35831314]; PSMD1 (IntAct/BioGRID) [PMID 22939629, 26344197, 29636472, 30479383, 35271311, 35831314]; PSMD10 (BioGRID) [PMID 35831314]; PSMD11 (IntAct/BioGRID) [PMID 26344197, 29636472, 30479383, 35271311, 35831314]; PSMD12 (IntAct/BioGRID) [PMID 22939629, 26344197, 29636472, 30479383, 35271311, 35831314]; PSMD13 (IntAct/BioGRID) [PMID 22939629, 26344197, 29636472, 30479383, 35271311, 35831314]; PSMD14 (IntAct/BioGRID) [PMID 17323924, 22939629, 26344197, 27428775, 28821611, 29636472 and 3 more].
PSMB6 interacts with PSMD2 (IntAct/BioGRID) [PMID 22939629, 26344197, 29636472, 30479383, 35271311, 35831314]; PSMD3 (IntAct/BioGRID) [PMID 22939629, 26344197, 29636472, 30479383, 35271311, 35831314]; PSMD4 (IntAct/BioGRID) [PMID 22939629, 26344197, 27114451, 29636472, 30479383, 35271311 and 1 more]; PSMD5 (BioGRID) [PMID 26344197, 35831314]; PSMD6 (IntAct/BioGRID) [PMID 22939629, 26344197, 29636472, 30479383, 35271311, 35831314]; PSMD7 (IntAct/BioGRID) [PMID 22939629, 26344197, 29636472, 30479383, 35831314]; PSMD8 (IntAct/BioGRID) [PMID 22939629, 26344197, 29636472, 30479383, 35831314]; PSMD9 (BioGRID) [PMID 35831314]; PSME1 (BioGRID) [PMID 11745344, 35271311, 35831314]; PSME2 (BioGRID) [PMID 11745344, 35831314]; PSME3 (BioGRID) [PMID 35831314]; PSME4 (BioGRID) [PMID 26344197, 35271311]; PSMG1 (BioGRID) [PMID 35271311]; PSMG2 (BioGRID) [PMID 26344197]; PTPN1 (BioGRID) [PMID 35831314]; RAD23A (BioGRID) [PMID 19013454]; RAD23B (BioGRID) [PMID 27114451]; RAF1 (BioGRID) [PMID 36244648]; RBBP7 (BioGRID) [PMID 35831314]; RBM39 (BioGRID) [PMID 28302793]; RCC2 (BioGRID) [PMID 35831314]; RECQL4 (BioGRID) [PMID 29229926]; RITA1 (BioGRID) [PMID 35701858]; ROS1 (IntAct/BioGRID) [PMID 35384245]; RPAP3 (BioGRID) [PMID 35831314].
PSMB6 interacts with RPS20 (BioGRID) [PMID 35831314]; RPS27A (BioGRID) [PMID 35271311]; RUVBL2 (BioGRID) [PMID 35831314]; SAE1 (BioGRID) [PMID 26344197]; SEC23IP (BioGRID) [PMID 35831314]; SEM1 (IntAct) [PMID 30479383]; SKP1 (IntAct/BioGRID) [PMID 27705803]; SLC16A11 (IntAct) [PMID 28666119]; SOD1 (IntAct/BioGRID) [PMID 29128334]; SPHK1 (IntAct) [PMID 25216046]; SPRTN (BioGRID) [PMID 33567341]; SPTAN1 (BioGRID) [PMID 35831314]; STRAP (BioGRID) [PMID 35831314]; SYVN1 (IntAct/BioGRID) [PMID 22119785]; TPM2 (BioGRID) [PMID 35831314]; TPM4 (BioGRID) [PMID 35831314]; TRAF6 (IntAct) [PMID 14743216]; TRIM14 (BioGRID) [PMID 29053956]; TRIM67 (BioGRID) [PMID 36215168]; TUBA1A (IntAct/BioGRID) [PMID 29568061]; U2AF2 (BioGRID) [PMID 35831314]; UBA6 (BioGRID) [PMID 35831314]; UBB (IntAct) [PMID 30479383]; UBC (BioGRID) [PMID 16196087]; UBE2M (BioGRID) [PMID 28581483].
PSMB6 interacts with UBE2O (BioGRID) [PMID 36273042]; UBE3A (BioGRID) [PMID 22645313, 29426014, 30257870]; UBE3C (BioGRID) [PMID 35271311]; UBQLN1 (BioGRID) [PMID 27114451]; UBQLN2 (BioGRID) [PMID 27114451]; UCHL5 (IntAct/BioGRID) [PMID 18922472, 19615732, 26344197, 34761751, 35271311]; UNKL (BioGRID) [PMID 32460013]; USP14 (BioGRID) [PMID 30425250, 31901637]; USP7 (BioGRID) [PMID 19193609]; VCAM1 (IntAct/BioGRID) [PMID 19738201, 22623428]; VCP (BioGRID) [PMID 35562734, 35831314]; VIRMA (BioGRID) [PMID 29507755]; VPS16 (BioGRID) [PMID 26344197]; VTA1 (BioGRID) [PMID 35831314]; ZCCHC8 (BioGRID) [PMID 22939629]; ZNF197 (HPRD) [PMID 7811265, 12376572, 15887188, 17948026]; ZRANB1 (BioGRID) [PMID 35944360].
PSMB6 is in a complex with ADRM1 (IntAct) [PMID 14681455, 19489727, 29636472]; PSMA1 (IntAct/CORUM) [PMID 7811265, 11676531, 11812135, 14681455, 19489727, 29636472]; PSMA2 (IntAct/CORUM) [PMID 7811265, 11676531, 11812135, 14681455, 19489727, 29636472]; PSMA3 (IntAct/CORUM) [PMID 7811265, 11676531, 11812135, 14681455, 19489727, 29636472]; PSMA4 (IntAct/CORUM) [PMID 7811265, 11676531, 11812135, 14681455, 19489727, 29636472]; PSMA5 (IntAct/CORUM) [PMID 7811265, 11676531, 11812135, 14681455, 19489727, 29636472]; PSMA6 (IntAct/CORUM) [PMID 7811265, 11676531, 11812135, 14681455, 19489727, 29636472]; PSMA7 (IntAct/CORUM) [PMID 7811265, 11676531, 11812135, 14681455, 19489727, 29636472]; PSMB1 (IntAct/CORUM) [PMID 7811265, 11676531, 11812135, 14681455, 19489727, 29636472]; PSMB2 (IntAct/CORUM) [PMID 7811265, 11676531, 11812135, 14681455, 19489727, 29636472]; PSMB3 (IntAct/CORUM) [PMID 7811265, 11676531, 11812135, 14681455, 19489727, 29636472]; PSMB4 (IntAct/CORUM) [PMID 7811265, 11676531, 11812135, 14681455, 19489727, 29636472]; PSMB5 (IntAct/CORUM) [PMID 7811265, 11676531, 11812135, 14681455, 19489727, 29636472]; PSMB7 (IntAct/CORUM) [PMID 7811265, 11676531, 11812135, 14681455, 19489727, 29636472]; PSMC1 (IntAct/CORUM) [PMID 11676531, 11812135, 14681455, 19489727, 29636472]; PSMC2 (IntAct/CORUM) [PMID 11676531, 11812135, 14681455, 19489727, 29636472]; PSMC3 (IntAct/CORUM) [PMID 11676531, 11812135, 14681455, 19489727, 29636472]; PSMC4 (IntAct/CORUM) [PMID 11676531, 11812135, 14681455, 19489727, 29636472]; PSMC5 (IntAct/CORUM) [PMID 11676531, 11812135, 14681455, 19489727, 29636472]; PSMC6 (IntAct/CORUM) [PMID 11676531, 11812135, 14681455, 19489727, 29636472]; PSMD1 (IntAct/CORUM) [PMID 11676531, 14681455, 19489727, 29636472]; PSMD10 (CORUM) [PMID 11676531]; PSMD11 (IntAct/CORUM) [PMID 11676531, 14681455, 19489727, 29636472]; PSMD12 (IntAct/CORUM) [PMID 11676531, 14681455, 19489727, 29636472]; PSMD13 (IntAct/CORUM) [PMID 11676531, 11812135, 14681455, 19489727, 29636472].
PSMB6 is in a complex with PSMD14 (IntAct/CORUM) [PMID 11676531, 14681455, 19489727, 29636472]; PSMD2 (IntAct/CORUM) [PMID 11676531, 14681455, 19489727, 29636472]; PSMD3 (IntAct/CORUM) [PMID 11676531, 14681455, 19489727, 29636472]; PSMD4 (IntAct/CORUM) [PMID 11676531, 11812135, 14681455, 19489727, 29636472]; PSMD5 (CORUM) [PMID 11676531]; PSMD6 (IntAct/CORUM) [PMID 11676531, 14681455, 19489727, 29636472]; PSMD7 (IntAct/CORUM) [PMID 11676531, 14681455, 19489727, 29636472]; PSMD8 (IntAct/CORUM) [PMID 11676531, 14681455, 19489727, 29636472]; PSMD9 (CORUM) [PMID 11676531]; PSME1 (CORUM) [PMID 11676531]; PSME2 (CORUM) [PMID 11676531]; PSME3 (CORUM) [PMID 7811265]; SEM1 (IntAct) [PMID 14681455, 19489727, 29636472].